Organism: Gallus gallus
Source: Gene Ontology annotations
Aspect: biological process
Evidence codes: IEA electronic annotation

Genes annotated directly (2):
- TPR (translocated promoter region, nuclear basket protein): involved in, IEA
- MAPK3 (mitogen-activated protein kinase 3): involved in, IEA

Further genes annotated to more specific terms (19):
- BAG4 (BAG cochaperone 4)
- BLOC1S6 (biogenesis of lysosomal organelles complex 1 subunit 6)
- DUSP22 (dual specificity phosphatase 22)
- DUSP3 (dual specificity phosphatase 3)
- EEF1A1 (eukaryotic translation elongation factor 1 alpha 1)
- EGFR
- ERBB2 (erb-b2 receptor tyrosine kinase 2)
- GAREM1 (GRB2 associated regulator of MAPK1 subtype 1)
- INPP5K (inositol polyphosphate-5-phosphatase K)
- MED1 (mediator complex subunit 1)
- PDE8A (phosphodiesterase 8A)
- PLCG1 (phospholipase C gamma 1)
- PTPN11 (protein tyrosine phosphatase non-receptor type 11)
- PTPN12 (protein tyrosine phosphatase, non-receptor type 12)
- SOX9 (SRY-box 9)
- SYAP1 (synapse associated protein 1)
- VIL1 (villin 1)
- ZFP36L2 (ZFP36 like 2 zinc finger CCCH-type)
- ZPR1 (ZPR1 zinc finger)

GO term: response to epidermal growth factor
Any process that results in a change in state or activity of a cell or an organism (in terms of movement, secretion, enzyme production, gene expression, etc.) as a result of an epidermal growth factor stimulus.
Identifier: GO:0070849
Synonyms: response to EGF stimulus; response to epidermal growth factor stimulus
Parent terms: is a response to growth factor
Child terms with annotated genes: cellular response to epidermal growth factor stimulus (19)
